positive regulation of mesenchymal stem cell proliferation
Rattus norvegicus, Gene Ontology annotations

Any process that activates or increases the frequency, rate or extent of mesenchymal stem cell proliferation.

Identifier: GO:1902462
Synonyms: positive regulation of MSC proliferation; up regulation of mesenchymal stem cell proliferation; up regulation of MSC proliferation; up-regulation of mesenchymal stem cell proliferation; up-regulation of MSC proliferation; upregulation of mesenchymal stem cell proliferation
Parent terms: is a regulation of mesenchymal stem cell proliferation; is a positive regulation of stem cell proliferation
Regulates: positively regulates mesenchymal stem cell proliferation
Aspect: biological process
Evidence codes: IDA direct assay; IEA electronic annotation; IMP mutant phenotype; ISO sequence orthology

Genes annotated directly (5):
- Bmp4 (bone morphogenetic protein 4): involved in, IMP PMID:19723531
- Ccne1 (cyclin E1): involved in, ISO
- Mir378 (microRNA 378): involved in, IDA (part of response to hypoxia) PMID:25418617
- Prnp (prion protein): involved in, IMP PMID:38078417
- Tgfbr1 (transforming growth factor, beta receptor 1): involved in, ISO

Genes annotated directly: involved in, IEA; ISO (4):
- Fermt2 (FERM domain containing kindlin 2)
- Ltbp3 (latent transforming growth factor beta binding protein 3)
- Tgfb1 (transforming growth factor, beta 1)
- Vegfc (vascular endothelial growth factor C)
